# fumarate reductase (NADH) activity

Organism: Aspergillus nidulans FGSC A4
Source: Gene Ontology annotations
Aspect: molecular function
Evidence codes: IBA biological aspect of ancestor; IEA electronic annotation

Catalysis of the reaction: NAD+ + succinate = fumarate + H+ + NADH.

Genes annotated directly (4):
- ANIA_06133 (uncharacterized protein): enables, IBA
- osm1 (putative fumarate reductase Osm1): enables, IBA; IEA
- frdA (putative FAD dependent oxidoreductase): enables, IBA; IEA
- ANIA_02608 (uncharacterized protein): enables, IBA

Identifier: GO:0016156
Parent terms: is a succinate dehydrogenase activity; is a oxidoreductase activity, acting on the CH-CH group of donors, NAD or NADP as acceptor
